# abnormal physiological umbilical hernia morphology

Organism: Mus musculus
Source: Mouse Genome Informatics, Mammalian Phenotype annotations of single-gene genotypes

any structural anomaly in the developmental umbilical hernia that occurs when the elongating intestine herniates into the base of the umbilical cord, this normally resolves when the size of the abdomen increases

Genes whose perturbation gives this phenotype (1):
- Brd2 (bromodomain containing 2): Brd2<em1(IMPC)Wtsi>/Brd2<em1(IMPC)Wtsi>

Identifier: MP:0020502
Parent terms: is a abnormal umbilical cord morphology
